Cell type: Inh L5-6 PVALB KCNIP2, allen brain
Species: Homo sapiens
Database: Human Reference Atlas ASCT+B tables
Located in: Primary motor cortex
Organ: allen brain
References: Bakken, Trygve E et al. 2021. “Comparative Cellular Analysis of Motor Cortex in Human, Marmoset and Mouse.” Nature 598 (7879): 111–19. https://doi.org/10.1038/s41586-021-03465-8.; https://doi.org/10.1038/s41586-021-03465-8

Gene markers (3):
GPC5, NPFFR2, VAV3
